MP:0002781 increased circulating testosterone level
Mus musculus, Enrichr library MGI Mammalian Phenotype 2017

Set type: genes associated with a phenotype

Genes (19):
Acsbg1 Akt2 Ar Por Avpr1b Chst8 Cyp19a1 Esr1 Fkbp4 Fshr Hmgn3 Lhcgr Lrp2 Npr1 Nr0b2 PTPRVP Pyy Timp1 Tsc22d3
